DNA 5'-adenosine monophosphate hydrolase activity
Mus musculus, Gene Ontology annotations

Catalysis of the reactions: a 5'-end adenosine-5'-diphospho-5'-2'-deoxyribonucleoside-DNA + H2O = a 5'-end 5'-phospho-2'-deoxyribonucleoside-DNA + AMP + 2 H+; and: a 5'-end adenosine-5'-diphospho-5'-ribonucleoside-2'-deoxyribonucleotide-DNA + H2O = a 5'-end 5'-phospho-ribonucleoside-2'-deoxyribonucleotide-DNA + AMP + 2 H+. Nucleophilic release of a covalently linked adenylate residue from a DNA strand, leaving a 5' phosphate terminus.

Identifier: GO:0033699
Synonyms: DNA 5'-adenylate hydrolase activity
Parent terms: is a pyrophosphatase activity
Aspect: molecular function
Evidence codes: IBA biological aspect of ancestor; IEA electronic annotation; IMP mutant phenotype; ISO sequence orthology

Genes annotated directly (1):
- Aptx (aprataxin): enables, IMP PMID:16964241; IMP (part of single strand break repair) PMID:16964241; IEA; IBA; 1 more
